Organism: Rattus norvegicus
Source: Alliance of Genome Resources disease annotations
Evidence codes: IEA electronic annotation; IEP expression pattern

Associated genes (2):
- Dhcr7 (7-dehydrocholesterol reductase): implicated via orthology, IEA based on DHCR7 (Hsa), Dhcr7 (Mmu), dhcr7 (Dre)
- Pax6 (paired box 6): marker, IEP PMID:10564872

Disease: Smith-Lemli-Opitz syndrome
An autosomal recessive disorder of CHOLESTEROL metabolism. It is caused by a deficiency of 7-dehydrocholesterol reductase, the enzyme that converts 7-dehydrocholesterol to cholesterol, leading to an abnormally low plasma cholesterol. This syndrome is characterized by multiple CONGENITAL ABNORMALITIES, growth deficiency, and INTELLECTUAL DISABILITY.
Identifier: DOID:14692
Synonyms: 7-Dehydrocholesterol Reductase Deficiency; DHCR7-RELATED CONDITION; Hyperotosis Corticalis Generalisata Familiaris; Lethal Acrodysgenital Syndrome; Polydactyly, Sex Reversal, Renal Hypoplasia, And Unilobar Lung; RSH SLO Syndrome
Parent terms: is a steroid inherited metabolic disorder; is a syndrome; is a lipid metabolism disorder; is a Dyslipidemias; is a Multiple Abnormalities
